Organism: Rattus norvegicus
Source: Rat Genome Database disease ontology annotations
Further genes annotated only to more specific terms: 3563
Evidence codes: ISO sequence orthology

Genes annotated directly (18):
- Slc31a1 (solute carrier family 31 member 1): ISO from CTD PMID:11391004
- Klf4 (KLF transcription factor 4): ISO from CTD PMID:20439457
- Dll3 (delta like canonical Notch ligand 3): ISO from CTD PMID:17849441
- Grk2 (G protein-coupled receptor kinase 2): ISO from CTD PMID:17008600
- Gstt1 (glutathione S-transferase theta 1): susceptibility, ISO PMID:23873097
- Fmr1 (fragile X messenger ribonucleoprotein 1): ISO from CTD PMID:20425835
- Gstm1 (glutathione S-transferase mu 1): susceptibility, ISO PMID:22570144
- Col8a1 (collagen type VIII alpha 1 chain): ISO from CTD PMID:19035365
- Folr1 (folate receptor alpha): ISO from CTD PMID:20235221
- Sall1 (spalt-like transcription factor 1): ISO from CTD PMID:20127799
- Notch1 (notch receptor 1): ISO from CTD PMID:17849441
- Txn1 (thioredoxin 1): ISO from CTD PMID:31310794
- Slc22a12 (solute carrier family 22 member 12): ISO PMID:12024214; ISO PMID:15634722
- Eya1 (EYA transcriptional coactivator and phosphatase 1): ISO from CTD PMID:10471511
- Six1 (SIX homeobox 1): ISO from CTD PMID:12834866; ISO PMID:12834866
- Rab27a (RAB27A, member RAS oncogene family): ISO PMID:12058346
- Mmaa (metabolism of cobalamin associated A): ISO PMID:15523652
- Rdh5 (retinol dehydrogenase 5): ISO PMID:10617778

Shown not to apply (1):
- Myo5a (myosin VA): no association, ISO PMID:12058346

Disease: Congenital Abnormalities
Malformations of organs or body parts during development in utero.
Identifier: DOID:9005835
Synonyms: Birth Defect; Birth Defects; Congenital Abnormality; Congenital Defect; Congenital Defects; Deformities
Parent terms: is a Congenital, Hereditary, and Neonatal Diseases and Abnormalities
Child terms with annotated genes: Zaki syndrome (1); chromosomal disease (381); Mayer-Rokitansky-Kuster-Hauser syndrome (8); congenital diaphragmatic hernia (93); thyroid malformation (5); Aicardi syndrome (1); NEURODEVELOPMENTAL DISORDER WITH HYPOTONIA AND VARIABLE INTELLECTUAL AND BEHAVIORAL ABNORMALITIES (3); Amastia (3); Congenital Microtia (63); Urogenital Abnormalities (535); Digestive System Abnormalities (277); Skin Abnormalities (414); Caudal Duplication Anomaly (1); Lymphatic Abnormalities (36); Cardiovascular Abnormalities (1106); Abnormalities, Severe Teratoid (16); Congenital Aural Atresia (2); Musculoskeletal Abnormalities (1935); AICAR Transformylase Inosine Monophosphate Cyclohydrolase Deficiency (1); Mondini Dysplasia (1); Nervous System Malformations (1478); Stomatognathic System Abnormalities (650); Renal and Mullerian Duct Hypoplasia (38); Multiple Abnormalities (1262); Abnormalities, Drug-Induced (5); Respiratory System Abnormalities (63); Eye Abnormalities (376); Laryngeal Cleft (10)
